protein quality control for misfolded or incompletely synthesized proteins
Canis lupus familiaris, Gene Ontology annotations

The chemical reactions and pathways resulting in the breakdown of misfolded or attenuated proteins.

Identifier: GO:0006515
Synonyms: degradation of misfolded or incompletely synthesized proteins; misfolded or incompletely synthesized protein breakdown; misfolded or incompletely synthesized protein catabolic process; misfolded or incompletely synthesized protein catabolism; misfolded or incompletely synthesized protein degradation; protein quality control (PQC)
Parent terms: is a protein catabolic process
Child terms with annotated genes: nuclear protein quality control by the ubiquitin-proteasome system (2); cytoplasm protein quality control (3); mitochondrial protein quality control (4)
Aspect: biological process
Evidence codes: IBA biological aspect of ancestor; IEA electronic annotation

Genes annotated directly (2):
- LONP1 (lon peptidase 1, mitochondrial): involved in, IEA; IBA
- LONRF2 (LON peptidase N-terminal domain and ring finger 2): involved in, IBA

Genes annotated directly: involved in, IEA (7):
ANKZF1, FBXL17, HDAC6, IRGQ, LONP2, UBR4, ZER1

Genes annotated directly: involved in, IBA; IEA (5):
YME1L1 OMA1 STUB1 SAYSD1 CLPP

Further genes annotated to more specific terms (7):
- AFG1L (AFG1 like ATPase)
- AFG3L2 (AFG3 like matrix AAA peptidase subunit 2)
- KLHL15 (kelch like family member 15)
- OXA1L (OXA1L mitochondrial inner membrane protein)
- TMEM126A (transmembrane protein 126A)
- UBR5 (ubiquitin protein ligase E3 component n-recognin 5)
- VCP (valosin containing protein)
